Organism: Homo sapiens
Source: miEAA, GO Annotations indirect mature

microRNAs (744):
hsa-miR-1179, hsa-miR-33b-3p, hsa-miR-185-5p, hsa-miR-5089-5p, hsa-miR-4525, hsa-miR-2682-5p, hsa-miR-6853-5p, hsa-miR-7109-5p, hsa-miR-6771-3p, hsa-miR-6726-5p, hsa-miR-374a-5p, hsa-miR-214-5p, hsa-miR-6827-5p, hsa-miR-548p, hsa-miR-33a-5p, hsa-miR-4684-5p, hsa-miR-4647, hsa-miR-20b-5p, hsa-miR-18a-3p, hsa-miR-487a-5p, hsa-miR-33b-5p, hsa-miR-128-2-5p, hsa-miR-557, hsa-miR-373-5p, hsa-miR-374c-5p,
hsa-miR-935, hsa-miR-571, hsa-miR-6507-3p, hsa-miR-191-5p, hsa-miR-6780b-5p, hsa-miR-1-5p, hsa-miR-1909-3p, hsa-miR-4433a-3p, hsa-miR-4328, hsa-miR-3183, hsa-miR-1266-3p, hsa-miR-143-5p, hsa-miR-3922-5p, hsa-miR-3942-3p, hsa-miR-603, hsa-miR-4291, hsa-miR-1908-5p, hsa-miR-498-5p, hsa-miR-4761-5p, hsa-miR-548aw, hsa-miR-6840-3p, hsa-miR-381-3p, hsa-miR-181b-2-3p, hsa-miR-1273h-3p, hsa-miR-8068,
hsa-miR-548x-3p, hsa-miR-3154, hsa-miR-320a-3p, hsa-miR-6720-5p, hsa-miR-3928-3p, hsa-miR-32-5p, hsa-miR-3670, hsa-miR-25-5p, hsa-miR-6775-3p, hsa-miR-4259, hsa-miR-4438, hsa-miR-7152-5p, hsa-miR-550a-3-5p, hsa-miR-4767, hsa-miR-5704, hsa-miR-6766-5p, hsa-miR-744-5p, hsa-miR-4425, hsa-miR-767-5p, hsa-miR-6768-3p, hsa-miR-1227-5p, hsa-miR-2392, hsa-miR-4752, hsa-miR-491-5p, hsa-miR-8066,
hsa-miR-6805-3p, hsa-miR-6848-5p, hsa-miR-3689d, hsa-miR-5189-5p, hsa-miR-504-3p, hsa-miR-214-3p, hsa-miR-580-3p, hsa-miR-21-5p, hsa-miR-199a-5p, hsa-miR-410-3p, hsa-miR-7111-5p, hsa-miR-4750-3p, hsa-miR-3135b, hsa-miR-507, hsa-miR-1295b-3p, hsa-miR-6132, hsa-miR-3680-3p, hsa-miR-4311, hsa-miR-4310, hsa-miR-216b-5p, hsa-miR-497-5p, hsa-miR-4491, hsa-miR-186-5p, hsa-miR-6809-3p, hsa-miR-525-3p,
hsa-miR-212-3p, hsa-miR-495-3p, hsa-miR-584-3p, hsa-miR-301b-5p, hsa-miR-6814-3p, hsa-miR-539-5p, hsa-miR-663a, hsa-miR-371b-5p, hsa-miR-548z, hsa-miR-762, hsa-miR-6782-3p, hsa-miR-548c-3p, hsa-miR-323b-3p, hsa-miR-548d-3p, hsa-miR-4771, hsa-miR-6501-5p, hsa-miR-4747-5p, hsa-miR-30e-5p, hsa-miR-3141, hsa-miR-4725-3p, hsa-miR-494-3p, hsa-miR-195-3p, hsa-miR-206, hsa-miR-6787-5p, hsa-miR-888-3p,
hsa-miR-1-3p, hsa-miR-4657, hsa-miR-449b-5p, hsa-miR-561-3p, hsa-miR-6820-5p, hsa-miR-4796-3p, hsa-miR-936, hsa-miR-371a-5p, hsa-miR-3147, hsa-let-7b-3p, hsa-miR-153-3p, hsa-miR-6770-5p, hsa-miR-125a-3p, hsa-miR-5100, hsa-miR-548ac, hsa-miR-5693, hsa-miR-16-1-3p, hsa-miR-3924, hsa-miR-624-5p, hsa-miR-4735-3p, hsa-miR-558, hsa-miR-593-3p, hsa-miR-5088-3p, hsa-miR-93-3p, hsa-miR-218-5p,
hsa-miR-6793-5p, hsa-miR-3619-5p, hsa-miR-3186-3p, hsa-miR-29c-3p, hsa-miR-92a-3p, hsa-miR-548ah-3p, hsa-miR-3941, hsa-miR-5010-5p, hsa-miR-651-3p, hsa-miR-8064, hsa-miR-942-5p, hsa-miR-491-3p, hsa-miR-18a-5p, hsa-miR-92b-3p, hsa-miR-887-5p, hsa-miR-211-5p, hsa-miR-335-3p, hsa-miR-3187-5p, hsa-miR-548bb-3p, hsa-miR-3678-3p, hsa-miR-1207-3p, hsa-miR-590-3p, hsa-miR-7847-3p, hsa-miR-543, hsa-miR-568,
hsa-miR-4283, hsa-miR-5003-5p, hsa-miR-190a-3p, hsa-miR-1238-3p, hsa-miR-8074, hsa-miR-500b-3p, hsa-miR-4301, hsa-miR-194-3p, hsa-miR-367-5p, hsa-miR-646, hsa-miR-4717-5p, hsa-miR-34b-5p, hsa-miR-504-5p, hsa-miR-30d-3p, hsa-miR-19a-3p, hsa-miR-508-5p, hsa-miR-450b-5p, hsa-miR-124-3p, hsa-miR-5690, hsa-miR-6860, hsa-miR-519d-5p, hsa-miR-6780a-3p, hsa-miR-627-3p, hsa-miR-3116, hsa-miR-548v,
hsa-miR-103a-3p, hsa-miR-619-5p, hsa-miR-4680-3p, hsa-miR-4778-5p, hsa-miR-3130-5p, hsa-miR-146a-5p, hsa-miR-6851-5p, hsa-miR-338-5p, hsa-miR-7157-3p, hsa-miR-5002-5p, hsa-miR-4287, hsa-miR-656-3p, hsa-miR-4326, hsa-miR-4783-5p, hsa-miR-203a-5p, hsa-miR-4322, hsa-miR-449a, hsa-miR-3119, hsa-miR-607, hsa-miR-5692a, hsa-miR-6895-3p, hsa-miR-1275, hsa-miR-30a-5p, hsa-miR-545-3p, hsa-miR-3646,
hsa-miR-5006-3p, hsa-miR-196a-3p, hsa-miR-4286, hsa-miR-1237-5p, hsa-miR-3944-5p, hsa-miR-6077, hsa-miR-17-5p, hsa-miR-506-3p, hsa-miR-4462, hsa-miR-22-3p, hsa-miR-502-3p, hsa-miR-140-5p, hsa-miR-6719-3p, hsa-miR-99a-5p, hsa-miR-5195-3p, hsa-miR-9-5p, hsa-miR-1264, hsa-miR-655-3p, hsa-miR-424-5p, hsa-miR-3605-5p, hsa-miR-4753-3p, hsa-miR-4676-5p, hsa-miR-744-3p, hsa-miR-5682, hsa-miR-1250-3p,
hsa-miR-766-5p, hsa-miR-483-3p, hsa-miR-1245b-3p, hsa-miR-4643, hsa-miR-3166, hsa-miR-329-3p, hsa-miR-548am-3p, hsa-miR-155-5p, hsa-miR-137-3p, hsa-miR-4701-5p, hsa-miR-526b-3p, hsa-miR-219a-2-3p, hsa-miR-200b-3p, hsa-miR-4260, hsa-miR-1277-3p, hsa-miR-203b-3p, hsa-miR-6846-5p, hsa-miR-4446-5p, hsa-miR-149-5p, hsa-miR-7111-3p, hsa-miR-548h-3p, hsa-miR-183-3p, hsa-miR-2054, hsa-miR-5591-5p, hsa-miR-511-3p,
hsa-miR-372-5p, hsa-miR-6757-3p, hsa-miR-6515-3p, hsa-miR-4484, hsa-miR-759, hsa-miR-19b-1-5p, hsa-miR-5008-3p, hsa-miR-4700-5p, hsa-miR-1301-5p, hsa-miR-6760-3p, hsa-miR-205-5p, hsa-miR-6788-3p, hsa-miR-484, hsa-miR-187-5p, hsa-miR-362-3p, hsa-miR-449b-3p, hsa-miR-128-1-5p, hsa-miR-5586-3p, hsa-miR-5695, hsa-miR-3685, hsa-miR-524-5p, hsa-miR-7853-5p, hsa-miR-6894-5p, hsa-miR-326, hsa-miR-5681a,
hsa-miR-6868-5p, hsa-miR-4467, hsa-miR-296-3p, hsa-miR-4437, hsa-miR-3194-3p, hsa-miR-6816-5p, hsa-miR-30a-3p, hsa-miR-541-5p, hsa-miR-588, hsa-miR-1298-5p, hsa-miR-1247-5p, hsa-miR-3913-5p, hsa-miR-215-5p, hsa-miR-644a, hsa-miR-26b-5p, hsa-miR-361-5p, hsa-miR-4524b-5p, hsa-miR-8055, hsa-miR-7151-3p, hsa-miR-6504-3p, hsa-miR-6792-3p, hsa-miR-548ae-3p, hsa-miR-548o-3p, hsa-miR-3180-3p, hsa-miR-19b-3p,
hsa-miR-612, hsa-miR-6761-5p, hsa-miR-7-5p, hsa-miR-615-3p, hsa-miR-3675-3p, hsa-miR-6512-3p, hsa-miR-4635, hsa-miR-3136-5p, hsa-miR-4492, hsa-miR-452-5p, hsa-miR-760, hsa-miR-4666a-3p, hsa-miR-4296, hsa-miR-4774-5p, hsa-miR-4316, hsa-miR-4778-3p, hsa-miR-181a-2-3p, hsa-miR-6499-3p, hsa-miR-4435, hsa-miR-34a-5p, hsa-miR-10b-5p, hsa-miR-3922-3p, hsa-miR-519d-3p, hsa-miR-342-3p, hsa-miR-1910-5p,
hsa-miR-2115-3p, hsa-miR-3662, hsa-miR-3613-5p, hsa-miR-4768-3p, hsa-miR-181a-5p, hsa-miR-4697-5p, hsa-miR-1285-3p, hsa-miR-6134, hsa-miR-34a-3p, hsa-miR-5739, hsa-miR-5687, hsa-miR-5196-3p, hsa-miR-8054, hsa-miR-140-3p, hsa-miR-761, hsa-miR-2113, hsa-miR-922, hsa-miR-6769b-3p, hsa-miR-548l, hsa-miR-130a-3p, hsa-miR-711, hsa-miR-3911, hsa-miR-6889-3p, hsa-miR-4676-3p, hsa-miR-145-5p,
hsa-miR-3926, hsa-miR-4252, hsa-miR-3122, hsa-miR-106b-5p, hsa-miR-450a-1-3p, hsa-miR-4430, hsa-miR-513a-3p, hsa-miR-6790-3p, hsa-miR-1323, hsa-miR-4691-3p, hsa-miR-5691, hsa-miR-378a-5p, hsa-miR-29a-3p, hsa-miR-30b-5p, hsa-miR-3671, hsa-miR-4277, hsa-miR-4489, hsa-miR-378a-3p, hsa-miR-8089, hsa-miR-3151-5p, hsa-miR-6502-5p, hsa-miR-6513-5p, hsa-miR-127-3p, hsa-miR-3196, hsa-miR-23b-3p,
hsa-miR-203a-3p, hsa-miR-3184-3p, hsa-miR-3606-3p, hsa-miR-6751-5p, hsa-miR-3973, hsa-miR-527, hsa-miR-129-2-3p, hsa-miR-501-3p, hsa-miR-134-5p, hsa-miR-892b, hsa-miR-26a-5p, hsa-miR-625-5p, hsa-miR-4298, hsa-miR-548at-3p, hsa-miR-4534, hsa-miR-7844-5p, hsa-miR-146b-3p, hsa-miR-3118, hsa-miR-873-5p, hsa-miR-4282, hsa-miR-4667-5p, hsa-miR-1233-5p, hsa-miR-4789-5p, hsa-miR-4685-3p, hsa-miR-6778-5p,
hsa-miR-300, hsa-miR-4797-5p, hsa-miR-4741, hsa-miR-6838-5p, hsa-miR-223-5p, hsa-miR-151a-3p, hsa-miR-2052, hsa-miR-4421, hsa-miR-433-5p, hsa-miR-27a-5p, hsa-miR-4656, hsa-miR-1305, hsa-miR-4420, hsa-miR-138-5p, hsa-miR-6743-3p, hsa-miR-6793-3p, hsa-miR-19b-2-5p, hsa-miR-27b-3p, hsa-miR-7849-3p, hsa-miR-548aq-3p, hsa-miR-3140-3p, hsa-miR-943, hsa-miR-5193, hsa-miR-6737-3p, hsa-miR-5011-5p,
hsa-miR-4804-3p, hsa-miR-1205, hsa-miR-34c-5p, hsa-miR-1271-3p, hsa-let-7f-1-3p, hsa-miR-5091, hsa-miR-342-5p, hsa-miR-3065-5p, hsa-miR-18b-5p, hsa-miR-6871-3p, hsa-miR-3714, hsa-miR-4664-5p, hsa-miR-7157-5p, hsa-miR-515-5p, hsa-miR-4480, hsa-miR-4668-5p, hsa-miR-6874-3p, hsa-miR-6716-3p, hsa-miR-196a-5p, hsa-miR-660-3p, hsa-miR-7152-3p, hsa-miR-296-5p, hsa-miR-93-5p, hsa-miR-361-3p, hsa-miR-7855-5p,
hsa-miR-101-5p, hsa-miR-4530, hsa-miR-6505-5p, hsa-miR-4490, hsa-miR-3649, hsa-miR-98-3p, hsa-miR-16-5p, hsa-miR-4675, hsa-miR-552-3p, hsa-miR-23b-5p, hsa-miR-6761-3p, hsa-miR-155-3p, hsa-miR-5197-5p, hsa-miR-5008-5p, hsa-miR-9500, hsa-miR-5587-5p, hsa-miR-193b-5p, hsa-miR-892c-3p, hsa-miR-195-5p, hsa-miR-6500-3p, hsa-miR-551b-5p, hsa-miR-1267, hsa-miR-920, hsa-miR-384, hsa-miR-6821-3p,
hsa-let-7b-5p, hsa-miR-548ah-5p, hsa-miR-4439, hsa-miR-1252-3p, hsa-miR-548an, hsa-miR-766-3p, hsa-miR-7156-3p, hsa-miR-1303, hsa-miR-4665-5p, hsa-let-7e-5p, hsa-miR-6796-3p, hsa-miR-1302, hsa-miR-455-3p, hsa-miR-3915, hsa-miR-4537, hsa-miR-4674, hsa-miR-548az-5p, hsa-miR-147a, hsa-miR-6756-5p, hsa-miR-548av-5p, hsa-miR-302d-5p, hsa-miR-4524a-5p, hsa-miR-876-3p, hsa-miR-1203, hsa-miR-6740-5p,
hsa-miR-6849-3p, hsa-miR-4662b, hsa-miR-20a-5p, hsa-miR-524-3p, hsa-miR-4652-5p, hsa-miR-4723-5p, hsa-miR-6801-5p, hsa-miR-4755-5p, hsa-miR-6803-5p, hsa-miR-7112-5p, hsa-miR-503-5p, hsa-miR-30c-5p, hsa-miR-374b-3p, hsa-miR-30e-3p, hsa-miR-101-3p, hsa-miR-4271, hsa-miR-200a-3p, hsa-miR-193b-3p, hsa-miR-5002-3p, hsa-miR-4498, hsa-miR-3663-3p, hsa-miR-661, hsa-miR-7158-3p, hsa-miR-222-3p, hsa-miR-1277-5p,
hsa-miR-4255, hsa-miR-4793-5p, hsa-miR-4257, hsa-miR-100-3p, hsa-miR-670-3p, hsa-miR-1291, hsa-miR-5584-3p, hsa-miR-548k, hsa-miR-6090, hsa-miR-3187-3p, hsa-miR-2110, hsa-miR-486-3p, hsa-miR-885-3p, hsa-miR-1180-3p, hsa-miR-1294, hsa-miR-3914, hsa-miR-466, hsa-miR-512-5p, hsa-miR-583, hsa-miR-939-3p, hsa-miR-6516-5p, hsa-miR-181b-3p, hsa-miR-4300, hsa-miR-153-5p, hsa-let-7a-3p,
hsa-miR-7-1-3p, hsa-miR-2467-3p, hsa-miR-185-3p, hsa-miR-487b-5p, hsa-miR-6081, hsa-miR-564, hsa-miR-623, hsa-miR-34b-3p, hsa-miR-520g-3p, hsa-miR-4256, hsa-miR-592, hsa-miR-4263, hsa-miR-23a-3p, hsa-miR-765, hsa-miR-302c-5p, hsa-miR-3176, hsa-miR-1587, hsa-miR-4723-3p, hsa-miR-888-5p, hsa-miR-3168, hsa-miR-575, hsa-miR-3609, hsa-miR-519e-5p, hsa-miR-4714-5p, hsa-miR-6833-5p,
hsa-miR-511-5p, hsa-miR-4672, hsa-miR-148b-5p, hsa-miR-6089, hsa-miR-302f, hsa-miR-339-5p, hsa-miR-548aj-3p, hsa-miR-130b-3p, hsa-miR-377-3p, hsa-miR-4789-3p, hsa-miR-5698, hsa-miR-335-5p, hsa-miR-548n, hsa-miR-605-5p, hsa-miR-136-5p, hsa-miR-6820-3p, hsa-miR-7154-3p, hsa-miR-513c-3p, hsa-miR-105-5p, hsa-miR-4691-5p, hsa-miR-183-5p, hsa-miR-210-3p, hsa-miR-4423-5p, hsa-miR-6870-5p, hsa-miR-6079,
hsa-miR-1193, hsa-miR-548ay-3p, hsa-miR-3688-5p, hsa-miR-302b-5p, hsa-miR-6807-5p, hsa-miR-1276, hsa-miR-122-5p, hsa-miR-374b-5p, hsa-miR-6829-5p, hsa-miR-8485, hsa-miR-5689, hsa-miR-5701, hsa-miR-6722-3p, hsa-miR-8063, hsa-miR-29b-3p, hsa-miR-6818-3p, hsa-miR-3620-5p, hsa-miR-4999-5p, hsa-miR-4660, hsa-miR-653-3p, hsa-miR-3663-5p, hsa-miR-1236-3p, hsa-miR-6832-3p, hsa-miR-3164, hsa-miR-3138,
hsa-miR-3124-3p, hsa-miR-106a-5p, hsa-miR-4521, hsa-miR-4265, hsa-miR-1972, hsa-miR-4488, hsa-miR-550a-5p, hsa-miR-6836-5p, hsa-miR-375-3p, hsa-miR-6884-3p, hsa-miR-10a-5p, hsa-miR-5582-3p, hsa-miR-23a-5p, hsa-miR-363-3p, hsa-miR-548t-5p, hsa-miR-4659b-3p, hsa-miR-3679-3p, hsa-miR-221-3p, hsa-miR-548s, hsa-miR-6847-5p, hsa-miR-139-5p, hsa-miR-550b-2-5p, hsa-miR-4671-5p, hsa-miR-548j-3p, hsa-miR-19a-5p,
hsa-miR-15a-3p, hsa-miR-6781-5p, hsa-miR-301a-5p, hsa-miR-27a-3p, hsa-miR-3652, hsa-miR-144-3p, hsa-miR-24-3p, hsa-miR-7515, hsa-miR-4529-5p, hsa-miR-15a-5p, hsa-miR-15b-5p, hsa-miR-1249-3p, hsa-miR-204-5p, hsa-miR-6749-3p, hsa-miR-107, hsa-miR-4482-5p, hsa-miR-6872-5p, hsa-miR-5001-5p, hsa-miR-4753-5p, hsa-miR-337-3p, hsa-miR-331-3p, hsa-miR-30d-5p, hsa-miR-4501, hsa-miR-6506-5p, hsa-miR-3180,
hsa-miR-4718, hsa-miR-200c-3p, hsa-miR-223-3p, hsa-miR-4708-3p, hsa-miR-4720-3p, hsa-miR-449c-5p, hsa-miR-4800-5p, hsa-miR-7-2-3p, hsa-miR-548ao-3p, hsa-miR-3679-5p, hsa-miR-505-5p, hsa-miR-5196-5p, hsa-miR-1537-5p, hsa-miR-4724-5p, hsa-miR-891a-3p, hsa-miR-5699-3p, hsa-miR-3614-5p, hsa-miR-1185-5p, hsa-miR-192-5p, hsa-miR-340-5p, hsa-miR-6740-3p, hsa-miR-548e-5p, hsa-miR-616-5p, hsa-miR-621, hsa-miR-369-3p,
hsa-miR-589-3p, hsa-miR-129-5p, hsa-miR-4699-3p, hsa-miR-561-5p, hsa-let-7a-5p, hsa-miR-1225-5p, hsa-miR-8082, hsa-let-7c-5p, hsa-miR-520h, hsa-miR-3910, hsa-miR-5088-5p, hsa-miR-4426, hsa-miR-25-3p, hsa-miR-4659a-3p, hsa-miR-500a-5p, hsa-miR-4693-3p, hsa-miR-3148, hsa-miR-3159, hsa-miR-518a-5p

microRNA set: negative regulation of osteoblast differentiation (GO:0045668)
